# ZNF414 (zinc finger protein 414)

Organism: Homo sapiens
Source: ChEA3 tissue library, adipose
Content: genes co-expressed with the factor in samples of this tissue

Co-expressed genes (300):
RP4-569D19.5, SDC3, UBTFL9, SPATA4, GJD2, PAK3, RAD51C, RP11-628J14.1, PCDHB1, ZNF688, FGF18, GPR35, KXD1, PCNX2, RP11-43P5.1, ZNF66, RPS3AP46, AC091493.1, HMGN1P14, RP11-473P24.2, KIAA1210, SHOX, RP11-93O17.2, MIR1915HG, COA6,
RPS2P45, MS4A10, BCDIN3D, ZNF578, RPGRIP1, RP11-334E6.2, GPR85, AFMID, CELF4, CELF5, LLNLF-187D8.1, PRRT2, SPATA17, ZNF280B, FAM234B, CFAP157, CTD-2062F14.2, RIPPLY3, MARVELD3, GBP1P1, KCNJ3, ELAVL3, STRIP2, PCDHB9, RP11-350G24.2,
CNKSR2, CYCSP35, PPM1N, SHROOM1, RP11-480O10.2, GRM3, TOX4, ZNF527, HNF1B, SLC60A2P1, CD47, TRIM72, ZNF284, SHISA2, U2AF1L4, TIMM50, LANCL3, DCLRE1C, PGBD4, RAD52, SLITRK5, ERCC4, CCNI2, FGF8, ZNF70,
PITX1, CDC42SE1, RNASEH2B, PPIL6, KCNMB4, TIAL1, ASB15, SYT12, CACNA1A, EMX2, LRRC37A, RP11-38O23.4, STK31, CPNE5, CDKL1, CTD-2369P2.10, CDH7, DPF3, ALG14, WNT3, B3GAT2, PARD6B, MYOG, MIA2, GDPGP1,
MMACHC, SYT14, BTBD9, SLC25A48, SCUBE1, PIGX, RSRC1, CPEB1, DPP6, LRRC4C, SLC15A1, SLC26A4, MYO15A, CTSLP2, SLX4IP, DNMT3A, RP5-994D16.11, CCR4, EFR3B, KAT8, SLC30A7, ADH6, AC073055.2, VRK3, MIMS1,
GPATCH2, C16orf54, ANKS1B, MPZL3, SKIDA1, MYO3B, HAUS5, PTGIR, FAM110B, GABBR2, PDGFA, MARVELD2, SENP2, GINS4, RND2, CNR2, TBC1D7, SYCP3, HEPACAM, GRIN2A, ZNF100, KBTBD7, NTNG1, PCSK6, RP11-354K4.1,
TRIM59, CD3G, MEMO1, SUZ12P1, PPIAL4G, ZSWIM1, INTS6, RUNX3, SRCIN1, AMER3, METTL2A, NUDT6, ZNF333, SAMD12, OSBPL6, TNFRSF13C, FAM110D, MOGAT3, KCNMB1, CEP41, ZNF570, ZNF652, SRSF6, ZNF268, ARID3A,
SERAC1, MAFF, AC000367.1, TRIM41, RP11-217O12.1, TTC39C, MTHFD2P1, ZNF836, SLC41A2, ANK3, ONECUT2, ZBTB20, NMD3, RIC3, FAM76A, SULT1A1, WDR31, LRRC69, CHST5, CYP1A2, PDZD7, SLC3A1, MRPS23, METTL9, TBR1,
ZNF546, MIXL1, RBM41, AL513523.1, AL513523.2, HINFP, BMPR1B, IL5RA, RP11-113I24.1, NPFFR1, DCUN1D3, PCDH17, EYA1, ZNG1E, OCLN, SFI1, COMMD4, WDR36, EGLN3, KAT7, ADRB1, HSPA1B, RAB12, NPAS3, RP11-617J18.1,
EPPK1, GCNT4, NCALD, BTBD7P1, MIR9-1HG, ZNF286B, PRKN, PIGR, RP11-229P13.2, KLLN, PRRG3, REX1BD, ARHGAP44, VDAC1P8, ARL4A, CNNM2, ZDHHC2, ATP1B2, ANKRD13D, PAX1, RBM23, CDIN1, FGD1, PRCP, EEF1A1P14,
PPARA, FANK1, APOBEC3D, HACE1, SLC17A8, CEBPZOS, RP11-503N18.5, B4GALT1, DNASE1, TNFSF13B, AHDC1, PXMP4, MS4A2, GPR157, SCYL3, ADNP, PLCE1, EFCAB11, CACNG2, LIPH, FBXO21, TRIM38, PDE11A, GCM1, PIAS2,
STAG2, SEZ6L2, CD226, PRLHR, SLC35F1, NCAM1, TTLL5, CAMK2B, ETFBKMT, FANCD2, ASAP1, MON1B, MAEA, CENPQ, CSMD1, RAD54L2, CNDP1, KCNJ15, HDAC9, TKFC, PCDHA5, ZC3H4, SLC14A1, BROX, TRPM4
